TG(20:0/20:5(5Z,8Z,11Z,14Z,17Z)/18:4(6Z,9Z,12Z,15Z))
Homo sapiens, Harmonizome dataset HMDB Metabolites of Enzymes

Link: http://www.hmdb.ca/metabolites/HMDB46173
Set type: metabolite
Association: protein-metabolite associations by manual literature curation
Measurement: association by literature curation

Genes (34):
APOA1, APOA4, APOA5, APOB, APOC3, APOE, CD36, CEL, CES1, CETP, CPT1A, CPT1B, CPT2, DGAT1, DGAT2, LIPA, LIPC, LIPE, LIPF, LIPG, LPL, MGLL, MOGAT1, MOGAT2, MOGAT3,
MTTP, P4HB, PLB1, PNLIP, PNLIPRP1, PNLIPRP2, PNPLA3, PNPLA4, SLC27A1
